Organism: Mus musculus
Source: miEAA, miRWalk GO mature

microRNAs (6):
- mmu-let-7b-5p
- mmu-miR-136-5p
- mmu-miR-19b-3p
- mmu-miR-301b-3p
- mmu-miR-324-3p
- mmu-miR-425-5p

microRNA set: GO0051967 negative regulation of synaptic transmission glutamatergic
